Relations of Homo sapiens SLC6A8 in MSigDB transcription factor motif sets, through Pathway Commons

SLC6A8 has its expression controlled by ESRRA; SF1.